# establishment of apical/basal cell polarity

Organism: Homo sapiens
Source: Harmonizome dataset GO Biological Process Annotations 2025
Set type: biological process
Association: gene-biological process associations from curated gene annotations
Measurement: association by literature curation

The specification and formation of the polarity of a cell along its apical/basal axis. (Gene Ontology, GO_0035089)

Genes (15):
- CAMSAP3 (calmodulin regulated spectrin associated protein family member 3)
- CDC42 (cell division cycle 42)
- EZR (ezrin)
- FOXJ1 (forkhead box J1)
- FSCN1 (fascin actin-bundling protein 1)
- MSN (moesin)
- MYO9A (myosin IXA)
- NHERF1 (NHERF family PDZ scaffold protein 1)
- OPHN1 (oligophrenin 1)
- PATJ (PATJ crumbs cell polarity complex component)
- RAP2A (RAP2A, member of RAS oncogene family)
- RHOA (ras homolog family member A)
- SCRIB (scribble planar cell polarity protein)
- SH3BP1 (SH3 domain binding protein 1)
- SYNE4 (spectrin repeat containing nuclear envelope family member 4)

Link: http://amigo.geneontology.org/amigo/term/GO:0035089
